Disease: cerebellofaciodental syndrome
Species: Xenopus tropicalis
Database: Alliance of Genome Resources disease annotations
Description: A syndrome that is characterized by delayed development, intellectual disability, abnormal facial and dental findings, and cerebellar hypoplasia and that has material basis in homozygous or compound heterozygous mutation in the BRF1 gene on chromosome 14q32.
Identifier: DOID:0080898
Synonyms: BRF1-RELATED CONDITION; cerebellar-facial-dental syndrome; CFDS
Parent terms: is a autosomal recessive disease; is a cerebellar ataxia; is a intellectual disability; is a tooth disease; is a syndrome; is a Facies; is a Developmental Disabilities
Evidence codes: IEA electronic annotation

Associated genes (1):
- brf1 (BRF1 general transcription factor IIIB subunit): implicated via orthology, IEA based on BRF1 (Hsa), BRF1 (Sce)
